iModulon: Putrescine iModulon
Species: Escherichia coli K-12 MG1655
Database: iModulonDB, dataset precise1k
Regulator: RpoS and ArcA and PuuR
Function: Putrescine transport and catabolism
Category: Uncharacterized
Overlap with the known regulon: precision 100%, recall 100%
Method: independent component analysis of an RNA expression compendium
Expression variance explained: 1.14%

Member genes:
- puuP (b1296): putrescine:H(+) symporter PuuP [Amino acid transport and metabolism]
- puuA (b1297): glutamate-putrescine ligase [Amino acid transport and metabolism]
- puuD (b1298): gamma-glutamyl-gamma-aminobutyrate hydrolase [Function unknown]
- puuR (b1299): DNA-binding transcriptional repressor PuuR [Transcription]
- puuC (b1300): gamma-glutamyl-gamma-aminobutyraldehyde dehydrogenase [Energy production and conversion]
- puuB (b1301): gamma-glutamylputrescine oxidase [Amino acid transport and metabolism]
- puuE (b1302): 4-aminobutyrate aminotransferase PuuE [Amino acid transport and metabolism]
- ymjE (b4742): protein YmjE
